WAY-380021
Homo sapiens, Probes & Drugs

Targets (5):
- KMT2A (lysine methyltransferase 2A): biochemical pActivity 4.6
- MAPT (microtubule associated protein tau): biochemical pActivity 4.85
- MEN1 (menin 1): biochemical pActivity 4.6
- NPSR1 (neuropeptide S receptor 1): biochemical pActivity 4.6
- RORC (RAR related orphan receptor C): biochemical pActivity 4.7
